GARIN2 (Homo sapiens): relations recorded in MSigDB transcription factor motif sets

GARIN2 has its expression controlled by ESR1; LEF1.